# cardiac ventricle morphogenesis

Organism: Homo sapiens
Source: miEAA, miRPathDB GO Biological process mature

microRNAs (18):
- hsa-miR-200c-3p
- hsa-miR-199a-5p
- hsa-miR-422a
- hsa-miR-590-5p
- hsa-miR-138-5p
- hsa-miR-25-3p
- hsa-miR-4763-3p
- hsa-miR-135b-5p
- hsa-miR-146a-5p
- hsa-miR-21-5p
- hsa-miR-6761-3p
- hsa-miR-1207-5p
- hsa-miR-34a-5p
- hsa-miR-139-3p
- hsa-miR-27a-3p
- hsa-miR-145-5p
- hsa-miR-130a-3p
- hsa-miR-574-3p
